Gene set: PMC2897739__F1
Species: Homo sapiens
Database: Harmonizome dataset PFOCR Pathway Figure Associations 2023
Description: Recent advances in the genetics of systemic lupus erythematosus (Pathway Figure Optical Character Recognition, )
Study: PMC2897739
Link: https://pfocr.wikipathways.org/figures/PMC2897739__F1.html
Set type: pathway

Genes (26):
- ATG5 (autophagy related 5)
- ETS1 (ETS proto-oncogene 1, transcription factor)
- FCGR2A (Fc gamma receptor IIa)
- IFNAR1 (interferon alpha and beta receptor subunit 1)
- IFNAR2 (interferon alpha and beta receptor subunit 2)
- IFNG (interferon gamma)
- IKZF1 (IKAROS family zinc finger 1)
- IL12RB2 (interleukin 12 receptor subunit beta 2)
- IRF5 (interferon regulatory factor 5)
- IRF7 (interferon regulatory factor 7)
- IRF8 (interferon regulatory factor 8)
- ITGAM (integrin subunit alpha M)
- JAK1 (Janus kinase 1)
- LYN (LYN proto-oncogene, Src family tyrosine kinase)
- NCF2 (neutrophil cytosolic factor 2)
- PRDM1 (PR/SET domain 1)
- STAT1 (signal transducer and activator of transcription 1)
- STAT2 (signal transducer and activator of transcription 2)
- STAT4 (signal transducer and activator of transcription 4)
- TLR9 (toll like receptor 9)
- TNFAIP3 (TNF alpha induced protein 3)
- TNFSF4 (TNF superfamily member 4)
- TNIP1 (TNFAIP3 interacting protein 1)
- TRAF6 (TNF receptor associated factor 6)
- TYK2 (tyrosine kinase 2)
- UBE2L3 (ubiquitin conjugating enzyme E2 L3)
